Organism: Bos taurus
Source: Gene Ontology annotations
Aspect: biological process
Evidence codes: IEA electronic annotation

Genes annotated directly (2):
- ZC3H12A (zinc finger CCCH-type containing 12A): involved in, IEA
- TNIP1 (TNFAIP3 interacting protein 1): involved in, IEA

Further genes annotated to more specific terms (2):
- NOP53 (NOP53 ribosome biogenesis factor)
- VCP (valosin containing protein)

GO term: positive regulation of protein deubiquitination
Any process that activates or increases the frequency, rate or extent of protein deubiquitination.
Identifier: GO:1903003
Synonyms: positive regulation of deubiquitination; positive regulation of protein deubiquitinylation; positive regulation of protein deubiquitylation; up regulation of deubiquitination; up regulation of protein deubiquitination; up regulation of protein deubiquitinylation
Parent terms: is a regulation of protein deubiquitination; is a positive regulation of protein modification by small protein conjugation or removal
Regulates: positively regulates protein deubiquitination
Child terms with annotated genes: positive regulation of protein K63-linked deubiquitination (2)
